Organism: Homo sapiens
Source: Enrichr library Azimuth 2023
Set type: marker genes of a cell type
Resource: https://azimuth.hubmapconsortium.org/

Genes (9):
- PAX7 (paired box 7)
- OLFML2A (olfactomedin like 2A)
- FGFR4 (fibroblast growth factor receptor 4)
- MEGF10 (multiple EGF like domains 10)
- CDH15 (cadherin 15)
- CALCR (calcitonin receptor)
- MATN2 (matrilin 2)
- NEB (nebulin)
- FLNC (filamin C)

Set: Fetal Development-L2-Muscle-Satellite Cells
